Gene list: Regulated Necrosis R-HSA-5218859
Species: Homo sapiens
Database: Enrichr library Reactome 2022
Set type: genes taking part in a curated pathway
Resource: https://reactome.org/download-data

Genes (57):
IL1B, HMGB1, RIPK3, UBB, UBA52, CHMP2A, FLOT2, STUB1, CHMP4B, BIRC3, RPS27A, CHMP4C, PDCD6IP, CDC37, FASN, CFLAR, CASP5, HSP90AA1, SDCBP, MLKL, RRM1, IL18, TNFSF10, FADD, GNL3,
RIPK1, CASP3, CASP4, CHMP2B, TNFRSF10A, OGT, TP63, FLOT1, TNFRSF10B, UBC, RNF103-CHMP3, ELANE, CASP8, FASLG, GSDME, GSDMD, IRF2, PELI1, IL1A, TANK, IRF1, BAX, XIAP, BIRC2, CHMP6,
GZMB, CASP1, TP53, TRADD, BAK1, CYCS, CHMP7
